# mitochondrial mRNA 3'-end processing

Organism: Dictyostelium discoideum
Source: Gene Ontology annotations
Aspect: biological process
Evidence codes: IBA biological aspect of ancestor

Any process involved in forming the mature 3' end of an mRNA molecule that derives from the mitochondrial genome.

Genes annotated directly (1):
- DDB_G0289461 (endonuclease/exonuclease/phosphatase domain-containing protein): involved in, IBA

Identifier: GO:0090616
Parent terms: is a mitochondrial RNA 3'-end processing; is a mRNA 3'-end processing; is a mitochondrial mRNA processing
